Organism: Mus musculus
Source: Gene Ontology annotations
Aspect: biological process
Evidence codes: IBA biological aspect of ancestor; IDA direct assay; IEA electronic annotation; IGI genetic interaction; IMP mutant phenotype; ISO sequence orthology; ISS sequence or structural similarity

Genes annotated directly (20):
- Ccl28 (C-C motif chemokine ligand 28): involved in, IBA; IEA; ISO
- Cd3e (CD3 antigen, epsilon polypeptide): involved in, IGI with UniProtKB:Q86WV1 (occurs in T cell) PMID:12652296
- Fut2b (fucosyltransferase 2B): involved in, ISS
- Itgb3 (integrin beta 3): acts upstream of or within, IMP (occurs in fibroblast of cardiac tissue) PMID:22984613
- Epha1 (Eph receptor A1): involved in, ISS; IEA; ISO
- Emp2 (epithelial membrane protein 2): acts upstream of or within, ISO PMID:16216233
- Ccl21a (C-C motif chemokine ligand 21 (serine)): involved in, ISS; ISO
- Fermt1 (fermitin family member 1): involved in, IMP PMID:24681597
- Ninj1 (ninjurin 1): acts upstream of or within, IMP PMID:19557008
- Cripto (cripto, EGF-CFC family member): acts upstream of or within, IMP PMID:9876177
- Vegfc (vascular endothelial growth factor C): acts upstream of or within, IDA PMID:20415667
- Csf1 (colony stimulating factor 1 (macrophage)): acts upstream of or within, IGI with Nf1 PMID:17053831
- Ptk2b (PTK2 protein tyrosine kinase 2 beta): involved in, ISS; IEA; ISO
- Disc1 (disrupted in schizophrenia 1): involved in, ISO; IEA
- Fut1 (fucosyltransferase 1): involved in, ISS; IEA; ISO
- Dmd (dystrophin, muscular dystrophy): involved in, IMP (occurs in platelet) PMID:12370193
- Cib1 (calcium and integrin binding 1): involved in, IMP PMID:22128142
- Epb41l5 (erythrocyte membrane protein band 4.1 like 5): acts upstream of or within, IMP PMID:18794329
- Dag1 (dystroglycan 1): involved in, ISO; IEA
- Ptprj (protein tyrosine phosphatase receptor type J): involved in, IDA PMID:12833140; IEA

Genes annotated directly: involved in, IEA; ISO (8):
Cd36 Cdh13 Cdk6 Gsk3b Jup Plekha2 Skap1 Utrn

Genes annotated directly: involved in, ISO (6):
Prkcz Ccl25 Ccl21b Hpse Trem1 Ilk

Further genes annotated to more specific terms (40):
- Abl1 (Abl proto-oncogene 1, non-receptor tyrosine kinase)
- Ankrd28 (ankyrin repeat domain 28)
- Cfl1 (cofilin 1, non-muscle)
- Col16a1 (collagen, type XVI, alpha 1)
- Cttn (cortactin)
- Cul5 (cullin 5)
- Dicer1 (dicer 1, ribonuclease type III)
- Efemp2 (epidermal growth factor-containing fibulin-like extracellular matrix protein 2)
- Enpp2 (ectonucleotide pyrophosphatase/phosphodiesterase 2)
- Fermt2 (fermitin family member 2)
- Fmn1 (formin 1)
- Gfus (GDP-L-fucose synthase)
- Hrg (histidine-rich glycoprotein)
- Iqgap1 (IQ motif containing GTPase activating protein 1)
- Itgb1bp1 (integrin beta 1 binding protein 1)
- Kdr (kinase insert domain protein receptor)
- Lims1 (LIM and senescent cell antigen-like domains 1)
- Map4k4 (mitogen-activated protein kinase kinase kinase kinase 4)
- Myh9 (myosin, heavy polypeptide 9, non-muscle)
- Myoc (myocilin)
- Nrp1 (neuropilin 1)
- Pcsk5 (proprotein convertase subtilisin/kexin type 5)
- Plpp3 (phospholipid phosphatase 3)
- Poldip2 (polymerase (DNA-directed), delta interacting protein 2)
- Ppm1f (protein phosphatase 1F (PP2C domain containing))
- Ptpn11 (protein tyrosine phosphatase, non-receptor type 11)
- Rab40c (Rab40C, member RAS oncogene family)
- Rac1 (Rac family small GTPase 1)
- Rin2 (Ras and Rab interactor 2)
- Rnf7 (ring finger protein 7)
- Rock1 (Rho-associated coiled-coil containing protein kinase 1)
- Rras (RAS oncogene related)
- S100a10 (S100 calcium binding protein A10 (calpactin))
- Sdc4 (syndecan 4)
- Smad3 (SMAD family member 3)
- Tek (TEK receptor tyrosine kinase)
- Thy1 (thymus cell antigen 1, theta)
- Tsc1 (TSC complex subunit 1)
- Vegfa (vascular endothelial growth factor A)
- Wnt4 (WNT family member 4)

GO term: positive regulation of cell-matrix adhesion
Any process that activates or increases the rate or extent of cell adhesion to an extracellular matrix.
Identifier: GO:0001954
Synonyms: up regulation of cell-matrix adhesion; up-regulation of cell-matrix adhesion; upregulation of cell-matrix adhesion
Parent terms: is a regulation of cell-matrix adhesion; is a positive regulation of cell-substrate adhesion
Regulates: positively regulates cell-matrix adhesion
Child terms with annotated genes: positive regulation of focal adhesion assembly (35); positive regulation of endothelial cell-matrix adhesion (7); positive regulation of smooth muscle cell-matrix adhesion (3)
